# 600MPE

Organism: Homo sapiens
Source: Harmonizome dataset Heiser et al., PNAS, 2011 Cell Line Gene Expression Profiles
Set type: cell line
Association: gene-cell line associations by differential expression of gene across cell lines
Measurement: gene expression by microarray

High expression (1398):
CYP2B6, CHAD, ADAM21, IL2RG, B3GNT6, FOXJ1, FCGBP, SLC26A5, MYO3A, CLDN2, SLC10A1, FGFBP2, SERPING1, TFF2, TNNC1, ATOH8, ATP10A, NT5C2, PRR4, SLC26A9, LRP5, FER1L6, SLC5A1, EGLN2, RHOA,
ST6GALNAC1, NANS, TRPV4, RBP3, TMEM98, HPN, FAM81B, SYDE2, ASB16, TAS2R9, PIGC, DLL1, SLC9D1, SSH3, ARHGAP27, ST3GAL5, KLHL2, KIF5C, ACVR2A, NMNAT2, LNX2, PTPN3, DDO, VWA2, IL33,
CTNND1, XKR6, SORBS2, SIX3, DCUN1D2, NF1, CUEDC1, H4C7, NR2F6, PTPRU, LMTK1, SLC44A4, ETV4, FOXP1, GSTM1, MUC5B, PITX1, SH3BP4, PLEKHM1, PCP4, MYO1C, PLPP2, TMPRSS3, NTN1, SULT1A2,
SH3RF1, KRT86, CEACAM5, TNFRSF10C, PLEKHH3, SECTM1, S100P, CNTN3, PTPRN2, CD46, MTIF3, HYDIN, FAM111A, NXNL2, FRY, USP6NL, DENND10P1, ACOX2, ISG20, TSPAN4, GOLM1, RAB20, BEX4, HEXIM1, ODAD1,
STK38L, ANKRD13D, MIA3, PARD3B, CRYL1, TACSTD2, CEACAM1, SMAD9, GSTM5, DTX4, IL17RD, LRP5L, CALML5, MTHFR, PKN1, CAPS, FN3K, SCEL, TSKU, ANKRD10, LAMP1, TOR1AIP2, MRC2, TMCO1, LOXL4,
CYCSP52, BACE2, GSTM2, ATP10B, KNDC1, TMEM61, PGC, CRISP2, AQP5, APOF, LRRC32, USP35, IL3RA, CABP4, CRISP3, CRCT1, TOR1AIP1, OBP2B, SSTR5, NCSTN, SPRY2, OR7E125P, TPR, MYO3B, MTMR6,
POLD4, ITGB2, TMUB2, SLC6A14, LGALS8, ADH1B, NBR2, SYT13, CAPN9, MTUS1, PPP1CA, TMC5, TSC2, CYP4F12, GLRB, CCDC73, AMH, MDH1B, STING1, SAA4, DUSP4, NAGLU, MADD, FUCA1, GJB1,
PCDH20, WDR49, FUT6, KRAS, LCN2, ATP11A, CREB3L1, CEACAM6, KCTD21, OTUB2, SLC12A2, LATS2, PYCARD, AXIN2, CCDC60, ACBD4, MAPK8IP3, ZNF474, CUL4A, PDZK1IP1, ARHGAP26, GIPC1, ODAD4, TRIM47, ASPHD2,
TNFRSF10A, OCEL1, CANT1, ZFP36L1, DENND10, IFNA16, LRRIQ1, CYP2U1, RANBP17, FAM111B, CAPN8, CLSTN1, PAK1, RNF213, CCRL2, IGLV2-23, CEACAM8, ALOX12P2, ZBTB4, CTBP2, FAM3D, GPR108, SPRY4, TJP3, EPHB3,
ENTPD4, CPNE4, PPIL6, NOD2, ZMYM2, CTSD, FLII, ITGAM, NSL1, APOL3, APBB2, AGT, CAPN2, TUBA8, SLC34A2, DOK7, ZMYND12, OR4F3, RAB42, SLC27A1, NWD1, MESP1, LRRC37B, PAN3, TRIM21,
CLXN, ING1, HSPG2, RNF113B, SPRY1, HMGB1, TPPP2, PDXK, FCN2, PACSIN3, MYO1D, ZNF214, SLC49A3, CEP350, DNALI1, GRK2, TBC1D14, CLEC4GP1, DAPL1, DAG1, RAB26, USPL1, LYZ, KLHL30, TRAF3IP2,
INTS4, TNFSF15, MMD, ADAM28, GDF6, COL27A1, RETREG3, EGFL6, LAMB2, NDUFC2, SLFN13, ZSCAN20, LGALS9, TCAF1, QPCT, SUZ12, CNOT12, ADCY5, GPRC5D, TRIM68, FNBP4, PHETA2, MANSC1, ADGRF1, NTN4,
SLC16A5, APBB1, CIB2, SFTPD, FCGRT, MCF2L, UPF3A, SLC46A3, HCN3, TRIM8, CLIC5, PLCD3, PRDX5, ADH1A, MEF2D, SEC16B, CTSK, ADAM15, FUT5, TAS2R50, SLC4A11, FMOD, CTSZ, TUBGCP3, WNK1,
ORM1, SERPINA11, BAD, EZH1, LRP10, ALG8, RPH3AL, VSIG2, DNAI4, FHIT, CHRNB2, PPP1R1B, ARHGEF7, MSI2, YPEL3, TBC1D3B, SEMA6A, XPA, GK, IL13RA1, VEZF1, RPS6KB2, ARSK, TUB, ANP32D,
RDM1, RASEF, IGLV7-43, ABLIM1, TLX1, TMEM125, INTS5, SLC39A13, SULT1A1, PLEKHB1, KLF2, CFAP52, ACP2, ZDHHC6, TMEM9, GLUL, OBP2A, LMBRD1, OTUD7B, RNASE10, MINDY1, THAP12, EGLN3, PGPEP1, ATP1B1,
SRGAP3, CLDN7, KIF1C, WWC1, PGD, CDC50B, ZMYM5, NHERF2, CTSF, UBL3, CDC42EP3, PSAPL1, TSPAN3, MAN2B2, RNF157, LYSMD1, TPM3, PECAM1, MATN2, OSBPL7, PLA2G10, RHOF, RND2, KRT23, APP,
GBF1, IGHMBP2, NEIL1, PLXDC1, TAS2R10, CHMP7, RDH10, SHMT1, MACROD2, POGK, ST6GAL2, IGSF5, FXYD3, FUT3, IRF2BP2, NOSTRIN, HSPA2, ST3GAL6, ZBED5, CRYM, TNFSF12, ANKRD1, CDK5RAP2, NHLRC2, LIN54,
SORBS3, KRT81, EIF4G2, HR, TMPRSS6, ORM2, LMO7, PPY2P, NDUFA13, GPX3, GBP4, HEXIM2, RSF1, FAM107B, LRRC37A, C3, FBXL2, CYP4B1, RND3, SAT1, SLC39A1, SCGB1D1, SCGB1D2, ADAMTSL1, GBP6,
CRK, FOXO4, XKRX, NPBWR2, RCOR2, NKX3-1, PHF11, DNAJB1, ZNF69, NFIC, WNK4, MLLT1, PLA2G2A, FDPS, CLNS1A, AKAP1, TP53I11, KLHDC7A, AHCYL1, VWA3B, LRRC37A3, HYAL4, GCNT3, KCNN2, RAB4A,
SLC29A2, MRGPRX2, BTBD8, EPS8L2, SEMA3G, WDR26, LZTS2, RHBDF1, RASSF5, NISCH, NEK2, PIP5K1C, RCAN1, RGMA, RNASE4, SLC16A11, KCNK15, CTR9, H2AC21, SPNS2, TBC1D3C, ZDHHC20, DNAH17, SERPINA1, MUC15,
SCGB2A2, GLIS2, LFNG, RAB34, KIAA1328, CCDC40, SPATA17, FUT2, COG3, ZDHHC16, SBF2, ACACA, PCSK1N, CPD, TCN1, CEACAM19, JOSD2, STAP2, TLE2, CACNG2, IGFBP4, ZNF439, CERKL, SPRED1, GGT6,
VPS26C, ME1, FPGT, SCNN1A, PFKFB3, AOC2, PPOX, HFE, ACSL3, ADAMTS10, TP73, CENPF, SUSD2, CD24, CORO2A, TAF1A, LIF, ZSWIM4, MYO18A, NSMCE3, DOCK9, ATP13A4, ZNF596, OLFML3, CORO1B,
HNF4G, ZNF554, PDE6B, SLC41A2, ZNF207, SNCG, TGM2, TBC1D3, NET1, CITED4, SLC27A2, PSMD11, USP12, HEXD, B3GNT8, ARHGEF3, RAB6B, CCDC87, PCDH1, TLR5, ERP27, PSMC3, PSD3, TCEAL8, ACOT6,
PLEKHA6, GYG2, RC3H1, RABEP1, PSPC1, ARL8A, RIN2, F11R, TEKT4, CTSB, SLC45A1, UHMK1, MAGED4B, SOX9, MMRN2, SLC25A23, LRRC37A2, ZMYND10, PGLYRP4, MPST, TFDP1, DUSP3, CPAP, PCTP, SLAIN1,
SLC18A3, TAF6L, ZNF678, CTDSP2, MYO7A, CACNA2D2, ST8SIA6, AACS, PPARA, TPPP3, FGF9, ANKRD30A, EMB, FCHO2, TLE5, TNNT1, LRRC43, MUC13, CCDC24, TMEM63A, GALNT7, OR6V1, KYAT3, RUNX1, A2M,
SHROOM3, SCGB2A1, TRAK1, RNF152, FAM20B, IQGAP3, REV3L, ACOT4, QRICH2, RIPPLY2, TPCN2, FRMPD3, IPO9, ACBD7, ADAMTSL3, S100A9, GABRB3, DUSP23, NADK, H6PD, L3MBTL4, MRPS14, SEPTIN9, XPR1, TUBB1,
PDSS2, TPP2, TNNI3, SLC2A1, LRRN2, CDC16, CHRNA10, NAALADL1, SREBF1, EBF4, SCAMP2, ZC3H11A, SMCR8, SEMA4D, IYD, NFKBIE, CCNJL, RARRES2, ARHGEF17, FOXN1, DHX8, LHFPL1, LINGO1, PPFIA1, PSPN,
ZNF704, AKR1A1, CHST9, MPPED2, PLEKHH2, CLN8, TRBV5-1, KIF26B, CD9, ELOA3BP, AZGP1, ZDHHC5, PLXNB2, SATB1, CNIH4, ZNF101, OR1E2, PIGB, FUZ, FGF10, APOBEC4, YPEL4, KRT85, KMT5B, SYT9,
TSPAN1, MSH3, BLOC1S1, NDUFS2, PRSS22, IGSF9, GBP2, GABRP, TPT1, DENND2D, PEG3, KAZALD1, ZFAND5, TAPBP, PAH, PSCA, GGPS1, CLN3, TUBG1, FOXA3, POLR1D, NPW, MPHOSPH8, SMAD4, BECN1,
RHOBTB2, RPL21, CD63, CDC73, PTGS1, ARRDC2, TAPT1, DQX1, SCARB2, ATXN7L3, S100A1, DAPK1, ALDH3A1, TCP11L2, RBPMS, HDGF, CNGA1, RHBDL2, PROK1, MEN1, MECR, RER1, STEAP4, GPC6, TAS2R14,
OR4K14, MIA, RNF144B, ARMCX2, NAT2, ANKRD9, PLAAT4, SDF2, EPB41L3, GPATCH8, KRTAP19-4, LTO1, SPTLC2, NNMT, KCNQ1DN, ITPKC, ARHGAP45, TEKT1, ZKSCAN1, PTPMT1, NPC1L1, GSTT2, STAT3, NAXE, CGN,
TDRD5, PPP2CB, GABARAP, HTATIP2, TMEM41B, TRAPPC5, RFK, GSPT2, KCNN1, ZC3H13, DHDH, PTCH1, ADRB1, ENAH, GNPTG, ESPL1, PRDX3, CAPN5, TRIM73, NKD1, PXMP2, RORC, BMPR1B, IFT88, BEX2,
INSR, DRC8, MRPL21, ATG2A, TAF15, NFKB2, ZDHHC15, TSPAN8, CD14, OPHN1, MR1, SP1, CASZ1, SH3BP5L, TNS4, POMP, SPRED3, SLC44A2, LRRC49, MESP2, RNF180, KRT19, TBC1D3P2, KLHDC9, PDK4,
ANKRA2, COPA, COG2, NXN, CCND1, PABPC5, GJE1, TBXA2R, ATP1A1, CDS2, RGL1, ABHD13, EHD1, AGBL4, MAP1S, TARDBP, PATJ, ATF6, ZNF710, CYP2J2, CCDC92, RAB3IP, TNFRSF18, DNAH7, MYO15B,
ZMYM4, FRAS1, KLHL5, DNAI7, ZDHHC23, AMOT, KRT40, TESMIN, NMT1, ARID4B, GBP3, AMY2A, CDC42BPG, ABCB10, ENO1, MEIS3, VAMP8, FBLN1, MLLT6, CCDC68, PHACTR2, ZDHHC2, S100A14, MCOLN3, ENTPD3,
FBXO15, SLC66A2, GNA11, ARHGEF11, B3GLCT, TMEM270, QTGAL, MGST3, PTPN18, FLOT2, SH2D4A, BRCA1, OR52K2, ATAD5, TOX3, CHDH, KLF3, PBX1, CAMK1, ZNF552, SLC45A4, RCN1, GOLT1A, RAB25, AUTS2,
BSG, SLC25A24, S100A6, SKAP1, ASAH1, FAIM2, AFAP1, DIRAS1, STATH, RNF183, KCTD16, ADPRHL1, AMY2B, GAPDH, TBC1D2, SFT2D2, SORCS2, TBC1D10B, NBEAL1, PCYOX1, RO60, FOXK2, BBOX1, SMAD6, PIH1D1,
KRT4, DCK, KCNJ12, OR52B2, PIP4K2B, CXCL16, SLC35C1, ALDH9A1, ARV1, GHDC, AMOTL2, RDH16, NPEPPS, DHRSX, TBC1D16, PIP5K1B, ASF1B, NFIA, HIGD1A, RBM5, RNF125, SCRN3, TSPAN12, CPT1A, RAB3GAP2,
SERPINF1, PTGS2, CDC27, FAM81A, IMMP1L, R3HCC1, FADD, CDKL4, GFER, LMNA, LRRC8B, GPR37, LGALS3, ORMDL2, SCAP, CNP, NUP58, DEFB105A, MUC16, CHAF1A, LRRC45, PTOV1, CHRM5, KLHL11, KHDC4,
GALNT3, IFNGR2, DLG5, PPP1R9A, CYP4F3, SCCPDH, ASH1L, NPAS2, RGS7BP, MYCBPAP, LPGAT1, SCAMP4, RNASEL, NME7, KIF13B, DNAL1, GAA, ACOT1, CCDC28A, CDC42EP4, PALM, TNFSF14, PLEKHA1, SLC4A10, UNC5A,
UPK3A, NMS, GUCA1C, TMEM86B, ALPK1, PPP1R3B, NDST3, PPP2R5A, WDR7, PPARGC1A, PTTG1IP, MOAP1, SRP9, RBM4, LRP11, KRTAP23-1, LEPR, RELB, CAND2, ABHD8, MGP, ZBTB25, PRG2, PSTPIP2, SYNGR2,
NPHP1, AP1S3, SIPA1L3, SIPA1L2, LRRC26, RPS4Y1, AHNAK, ARNT, B3GNT3, SAV1, NCBP2L, BSPRY, PYROXD1, UNK, PSMB4, TTLL9, PCID2, GTF3A, DHRS7B, WTIP, TSPAN10, H3-3A, SLC43A3, SLC43A2, DHCR24,
PKD1L1, RPS27, PCSK6, SARDH, KCTD2, VPS45, GRN, TNFRSF14, RGL3, ITSN2, TRIM4, DEAF1, CREBBP, NCF2, DRC10, GON4L, SERINC4, GLRX, A3GALT2, BATF, NHSL3, SLC29A3, STK17B, KRTAP6-1, CLPTM1,
GRTP1, SERINC5, GOSR1, METTL27, NPNT, EDEM3, CAMTA2, RBBP5, DRC7, ZBTB7C, GTF2IRD1, TMSB4X, ADAT3, CCDC144BP, MAP4K2, GRAMD2B, KCNH8, PLA2G4C, MPP7, ARL6IP5, ARHGEF16, MYO5C, PYCR1, AGRN, CD79A,
ZNF648, HIF1AN, IBTK, CYP4F2, R3HDML, MEGF6, AMT, ID4, PMVK, HFM1, SOD3, BCL2L1, JUP, TMEM17, NUP210, ANGEL2, CYBRD1, OR13J1, B3GALT5, RNPEPL1, B3GNT4, CDC42BPA, MAPK8IP2, DISP1, LTBR,
CD47, TBKBP1, CSNK1D, EVPL, ESCO2, FZD8, RAPH1, VNN2, PUM1, TNS2, IGF1R, PIK3C2A, FGFR2, NPLOC4, ZNF264, CA14, CYP4V2, SPC24, LITAF, GPR162, MGAT3, TSPAN11, ERO1A, ELOVL3, ZNHIT3,
CEACAM3, ADIPOR1, STK39, RNASE1, CA12, SUPT6H, SLC25A20, RIT1, MAP4K3, TRABD, THAP2, ABLIM2, NEK11, TFPI2, PLXND1, STYK1, PRELID2, OR52A1, UHRF1, DDTL, ICMT, KRT83, HMGB3, URB1, ZNF483,
CREB3L2, S100A16, RTL6, GM2A, RPS6KC1, CD7, TMEM101, SCAPER, NR2C1, RNF122, ZNF404, CCDC69, DRP2, ZNF703, ZBTB7B, AGPAT3, HERC6, FBXO7, TOM1L1, ZNF644, DOCK5, NAP1L2, HSPA1A, IGLL1, PIAS1,
CYB5A, TNKS, FUT9, ARHGEF10, CYB561, SLMAP, SLC29A1, VAMP4, BRWD1, ZNF395, BARD1, ESRRG, FAM78B, FBXO16, OR2T27, FMNL1, FANCI, TICAM1, BCAM, RAB5C, ELOA3P, GOLM2, HEXB, RUNDC1, PLXNA2,
CLCNKB, VEZT, CDC26, CSH1, TM9SF3, CCDC144A, TPCN1, CGGBP1, RABL2B, LMAN1, ABTB1, SLC1A1, LEPROTL1, RAD9A, PYY, ULK2, SETD2, MMP17, FGF7P2, STX3, PTMA, SEC16A, ECHDC2, VWA1, NTAN1,
TNRC6C, TUBG2, TMEM59, HDHD3, FBXO47, EVX2, SGSM1, OCIAD2, DHX15, DNAJB13, UBQLN4, PRDM11, COMMD6, ADAR, MYO16, USP4, NR1H3, FASN, HDAC5, GPR132, UNKL, ST20, UBAP2L, SLC37A1, TSNAX,
KCNS3, SNX15, TRPV1, RNASE2, CCDC191, MEX3D, COL9A2, ST6GALNAC2, POLR2L, YIF1A, OSBPL5, TRPM4, ARHGDIA, PLEKHJ1, LCE4A, PCYT2, GOLPH3L, PLB1, ALDH2, LIMCH1, ACOX1, SCMH1, SLC2A6, HOXC13, ST6GAL1,
G6PC3, EFHB, GPX4, ARID3B, PIWIL4, ZNF605, AFDN, PBXIP1, SAP18, PLEKHA7, OPN3, MLPH, WDR17, SELENOW, KCTD3, VPS37A, EEA1, OR5E1P, AIP, PARP4, SERPINB1, PTPRJ, MYH14, YBX2, PPP1R14B,
SEMA4G, COX6A1, SH3BGRL2, SEMA4A, SLC35A1, PRCC, RBM15B, STAM2, NUDT16L1, WDR6, REEP3, XKR7, KRT73, STIM1, LLGL2, CTNNA1, UNCX, LGALS3BP, PEX6, RAB19, PSMD3, KRT7, ATP5ME, PRMT2, RPL39L,
SPINK4, PRSS8, RNF6, NAGA, IL17RB, RNF103, NOL4, PALMD, KIAA0319, BPNT1, GSTM4, JUNB, TXNIP, GLOD4, CCDC120, FKBP10, RSAD1, CLDN15, RPS6KA6, RPL27, HMBOX1, HOOK1, DDAH1, MST1R, ATP8A1,
POLI, HOMER2, IFT54, KRTAP9-9, KRT10-AS1, TSPAN15, EMP2, LDLR, SLC11A2, ELOVL7, RTTN, SCD, TBC1D10C, ZNF429, WDR48, CDC50A, DDX52, BST2, CAST, STAT6, MAGI1, SERF2, NDUFB1

Low expression (1304):
ASPA, BZW2, TMEM131L, RAB30, UVRAG, ZNRD2, PAGE2, POU1F1, FURIN, BTG4, SART1, EIF3D, PRMT7, POLR2C, KCNA2, NOL6, HOXB8, OR1L1, JARID2, CFL1, RPRM, FAU, DRAP1, C8A, MUS81,
PDK1, TPD52L3, FIBP, ZHX1, DHDDS, STX12, FAM76A, ARHGAP10, OR9A2, MMP8, SF3B2, NUP93, UBAP2, NUDT2, PKNOX1, ADSL, TRAPPC4, LGI1, HIRA, GMFG, MMP20, OR2G2, PPME1, ZBTB5, BHMT,
OR4D9, NPY6RP, TMEM138, AKR1D1, BPI, AASDHPPT, DEFB126, MARCKS, DGKH, POLR1H, FBXL21P, ENPP6, GBGT1, SLC37A4, CYP26A1, TFRC, NMUR1, MC2R, CATSPERT, DACH2, OR5K1, PTPN1, MARCHF1, P4HA1, CRKL,
RBP7, HSCB, KLC2, TGIF2LX, SLCO1B3, COQ9, TXN2, H2AC1, PSMA8, TMPRSS11B, IGF1, SPAG16, INA, DEFB110, STOML2, GRIK1, MYOZ2, ITPR2, KARS1, ABCA9, NETO2, PSIP1, DMRT1, IL21, GRM7,
OR1D4, TAGLN, ANGPTL5, CYP17A1, DDB1, DSCR4, FARSB, TINAG, KCNA3, TXNL4B, TACC1, LRRC39, CARD11, DNTT, MEPE, RGS13, CHRNB3, DDX51, CSNK2A2, MUTYH, TCF25, SAMSN1, MAP3K11, AARS1, TMEM119,
SEC14L3, SLCO6A1, EDNRB, UBE2U, MRPL13, FOXRED1, DDX4, HOXA11, SH3BP5, MAGEB1, FAM124B, RBP1, HTR2A, CD48, RASGRF2, ANKRD7, MAP3K6, RELA, TMPRSS11A, CSTL1, GLRA3, SLC38A4, CCDC85B, COG4, ZFPL1,
OPTC, PUS3, OR8U3, ZCCHC7, TOMM22, IAPP, PTGFR, IDH3G, NDUFB6, BCS1L, HPRT1, KCNMB2, FBXW12, PMCHL2, PKD2L2, NEU3, POLR3B, ITK, ZNF23, NTF3, UTP4, NOL12, FATE1, OR4N2, B3GALT1,
RANBP10, RNF182, GPATCH3, ELOA, BRS3, GRP, CDKL2, LAMA2, TP53, TREM2, ENTPD5, CDH12, TMEM179, CLDN17, FLACC1, OR2C3, SLC6A5, DACH1, RRS1, LIFR, RTL9, NADSYN1, ABCD2, UGT2B4, KATNB1,
CUTC, NR0B1, WNT5B, VN1R1, CRHBP, UBE4A, OR9I1, PVALB, FLT1, VEGFA, SAGE1, H2AC25, NDST4, SNTB2, CNBP, HEY1, OR52I2, CHL1, GLT1D1, CALB1, SYNPO2L, LIX1, OR4E2, MPV17, SP7,
DHX38, ALPK2, OR2L8, ACTG2, RSPRY1, TAF7, DUSP1, ZNF276, SLC45A2, TAF2, NPVF, NEUROG2, MRPL40, CD160, GPR146, NEUROG1, OR52J3, IGFL4, PRTN3, MNDA, ZFP1, OR2Z1, MED17, ZNF772, CD69,
BTNL2, NPL, AGTR1, SCYL1, HYOU1, SPTA1, IL12B, MPHOSPH6, PDLIM1, TAF12, ZFAND2A, NDN, TRAPPC2L, PIGO, ZNF479, OR4C12, SDHB, EIF6, CBR1, FSIP2, SPINT4, FBXL6, ARMC5, CNOT1, SLC25A2,
PAQR3, ANGPT1, GIPC2, IRF4, ELSPBP1, CYC1, HAS3, SLC17A8, OR9A4, SLCO1A2, JAM3, CCDC62, RIPK2, TFDP3, GPR158, PALLD, APLN, GRIA3, NFX1, RGS22, ADAT1, MAGEC1, STXBP1, TMEM126B, TMEM126A,
PKHD1L1, EXOSC7, NCDN, RRM2B, GOLIM4, SLC6A20, BTG1, MYCNOS, OR5K2, COG8, THOC5, CACNA2D3, POLR1E, GPR32, CCDC38, TDRD10, GIMAP4, AMFR, INPPL1, RRAD, CD3D, OR51G1, SLC39A2, FCAMR, APOBEC2,
NUDT21, ADAM29, FGFR1, ZNF436, KCNJ16, TERF2, FBXO42, COL14A1, ENPP2, UNC93A, SQLE, RBM24, GRHPR, DLAT, TSEN2, ADAM7, GCNT4, SNAI1, DNAJB7, DCUN1D5, IL23R, CHODL, TRAT1, NLRC4, COTL1,
DCTN3, OGFOD1, ARID5A, MTIF2, CD163, MDGA1, OR9K2, OR1E1, GPT2, DPPA4, HOXC10, NCAN, SCN2A, ALAS1, OR13H1, SLC4A7, ATXN1, E2F4, CIAPIN1, NXF4, LCE3C, GPR78, SF3B3, TRIB1, GCAT,
NBN, PPARGC1B, APTX, CCDC54, CORO2B, TRIM60, SDC3, PTH2R, KCNT2, TMEM105, ARFRP1, BCL2, OMG, PLA2G12B, OSBPL6, POSTN, KCNK3, KCNK16, TMPRSS11D, GPX7, GTPBP1, UPK1B, DHODH, IRGC, RGS6,
OR1S1, PLEK, DDX27, KRTAP19-7, NTRK2, DNAJA2, PPP1R8, STK31, ARCN1, FCGR3A, MRPL2, APOBEC3H, BSND, MAT1A, OLIG3, TBCCD1, ADCK5, STRA8, SLC17A6, MTFR1, VSTM1, SLC25A32, FOXR1, NOX1, HMBS,
DIO2, AMOTL1, HORMAD2, NF2, ST3GAL2, RYR2, OMD, H2BC26, CAGE1, CPEB1, F9, POLA2, PARP15, NOC4L, TEKT5, DDX19A, CBY1, PDYN, PTDSS1, CENPT, PTPN22, DAGLB, OR8B2, GCKR, FFAR3,
BEST1, TAS2R38, SIRT1, TRIM41, DHCR7, SLC3A2, JOSD1, DRD3, MMP10, TMEM163, TOP1MT, DERL1, LDHC, OR6B3, RNF166, PPP3CA, CYS1, TMEM130, GPR37L1, ZNF622, TMEM37, ZNF74, NFATC3, FASTKD4, SSTR4,
GTF2E1, STAC3, ANKRD45, NIP7, LANCL2, TNMD, MED18, TRHDE, TM4SF18, DGAT2L6, RFC3, SULT1C2, MYO1A, TEX14, SCN1A, BTLA, ACTN2, POP1, MND1, DDX19B, CDH20, CHST4, KCNH7, TYW2, FCHSD2,
NR1I3, RPP40, FKBP14, PIK3CG, NOCT, GRB10, SERPINB12, IFNA6, RIT2, TNFRSF17, ESM1, ZYG11A, TMEM132D, P2RY10, KCNMB1, CLTCL1, PMCH, PTX3, SCNN1G, PCDHA1, NCKAP1L, HOMER1, ASPN, CHST13, POU3F4,
PSAT1, IMP4, PAK3, DYNLT5, ISL1, FBXO31, ANKH, PRR16, KLHL13, CYP3A43, CCL1, AKR7A2, BACE1, COQ3, KLF17, NR1D2, XRRA1, FMO3, PYCR3, GZF1, SLC17A7, MKRN3, SIRT3, SLC6A12, EI24,
F11, PGR, ZNF581, SRPK3, RCC1, OR56A1, ALB, BNC1, PCDHB3, CYP27B1, FHOD1, APRT, ADAM11, VAC14, DEFB129, OR51D1, AP1B1, ADAMTS5, ZSWIM2, FBN2, WDR75, MS4A12, DPF2, WIF1, CEP164,
PDE8A, DEFA7P, HCLS1, RNF121, TOMM34, ANGPTL4, GYG1, RARS1, EXOSC6, FILIP1L, RNF17, PDE3A, FMNL2, MAGEB10, GLIPR1L1, LMOD3, NUDT1, RXRG, LIPI, CES2, TM4SF20, RNH1, ZFP42, IFNG, COL4A3,
WDR4, SLC5A4, LRP8, BANF1, RBPMS2, ITGA7, LYZL6, GLRA2, HRG, OR4K15, UST, IHO1, CAPN12, OR2B6, NMBR, GML, IL10, C1QB, ADARB1, ANAPC5, TM4SF19, PDCD1LG2, MAB21L1, EXOSC4, DPAGT1,
NRAP, CCDC90B, PTPRZ1, LSG1, ZNF781, CWF19L2, COL5A2, GDPD2, FYTTD1, MAG, PYHIN1, IGLV3-10, CKB, CCDC70, DEFB116, CLEC1B, SLC16A1, STX16, DPP10, PCDHB18P, PLAT, PI16, RYR1, NRK, POU6F2,
IGSF11, ALKBH8, ITLN2, MCHR2, GPR42, OR1C1, SI, TXK, VSIG4, GUCY1B2, OR1N1, ZNF366, HNRNPR, HERPUD1, CAPZA3, PER1, KCNC4, TSHB, PACS1, LUZP1, SNTG1, TSPAN16, HCN1, SYF2, DEFA5,
THAP7, ODF2, PFKP, PFKL, UBAP1, S100Z, UGT3A1, GLG1, KLF12, OR1Q1, IGF2BP1, CUL5, NR2F1, OR4K2, SIAH1, WNT8A, MRGPRX4, TESK1, RABEPK, PLA2G2E, ADH6, CLCA4, KRT9, RCC2, TAF1C,
DEPDC7, SETD6, KIF13A, TAGLN3, PASD1, VPS4A, EBF1, CYP24A1, RBM45, SLITRK3, LETMD1, ZNHIT2, COX4I1, BMP15, SLC17A2, RTP2, F2, DNAJC5B, GYS2, MYL7, IRF3, ARHGAP25, PRKAR2B, CALML3, COMP,
TRPC7, KLK3, DLGAP1, OR8D1, WARS1, MGAT5B, AGPAT2, NPY5R, NR1H4, CACNG5, ENPEP, TACR1, LPO, WFDC1, UCKL1, GALT, RNF41, MYOT, CXCL13, GAB3, NOAZFP, NMUR2, CD96, HS3ST5, TLN2,
HRC, EBAG9, ZNF671, PPTC7, KRT28, AKAP12, SLC6A2, ANKS6, SH3BP1, ZNF536, ALX4, AHRR, SOCS3, XIRP1, CDH10, LRP1B, ZIC2, CACNG6, TOPORS, ZNF512B, MAD1L1, ART3, SCG3, CFDP1, ZHX3,
MED20, ZW10, TYROBP, RSL1D1, ADAM2, DSC1, KLRC1, KLHL1, MAGEC3, PDRG1, MAGEB3, NPY1R, B3GALT2, ABCC2, PGM2, PLAA, KCNJ13, DAO, KRTAP20-2, RAB3IL1, OR2J2, NHLRC1, FOXD1, SHH, GMEB2,
ACD, ZCCHC12, HSD17B2, OTOP3, SHANK1, ANKRD54, DCN, GIMAP8, NACA2, TAF7L, MYH3, RPS25, BET1L, SIM2, CYSLTR1, NOX4, SSTR1, OTUD6B, SESN2, OGDHL, CREB5, SLC22A6, KLHDC4, NEB, IL7R,
F2RL3, BUD13, LRRC4, NEK10, ITGA4, OR4D5, PNPLA1, PRPF6, KCNH1, CAPZB, BIRC2, ADAMTS15, GZMA, IPO4, PIPOX, FLI1, KRTAP11-1, OR5T2, EPHA4, NXPH2, HRH2, FRMD4A, SPCS3, SYCP2L, RIOK1,
HECW1, LAMA4, PCSK1, SYCN, GPHA2, HSD11B2, FADS1, SRBD1, LAX1, HAO2, ASCC2, PDGFD, ACTL7A, FGL2, RTN4RL1, OR4C13, SLC12A1, FSTL3, SULT2A1, PTPRO, PPP2R1B, MRPL32, SPO11, NSMCE2, ABTB2,
AGXT2, REG4, DIRAS2, MAP6D1, CTSG, ZNF502, STT3A, CLTA, OR4C3, OXA1L, FOSB, FEZ2, IRAK3, MED12L, OR1N2, HHIP, ZNF7, NLRP10, KCNJ2, PLSCR2, PDIA5, MYO1B, MYPN, KCNIP4, PRRX1,
PTS, GOT2, LEF1, PSMF1, PWWP3B, OLFML2B, FDX1, STAMBPL1, TKFC, OR6N2, PRKAB2, TIGD7, OR2G3, PRAMEF6, TKTL1, DNAH8, ZSCAN12, EIF3H, RTN1, P2RY4, ATP6V0D1, RFTN2, HTR3E, MTHFSD, APOA5,
PTRH1, MMP16, EPGN, SH3GL3, HMGCR, KCNA7, FXYD2, S100A7A, LRCH2, CSMD1, CCNA1, SYT10, LORICRIN, POLD3, NCBP2, PXN, NRBP1, FAP, ZCCHC17, DCT, TCP11, CNKSR2, SLC28A3, NPSR1, LIM2,
GTF2A1, OR6S1, EVI2A, GGA1, DDX10, JAKMIP2, GRM3, FAT4, GATA4, SCN3B, RCL1, CDSN, SOSTDC1, POP4, KYNU, NRCAM, ERCC2, DBNL, QSOX1, OR51I2, KCNG2, WDR64, SH2D1A, SLC6A11, UNC13B,
LGALS2, CPS1, OR10K1, GPR156, ATXN10, CAP2, ATP2B4, VBP1, SLC32A1, NLRP4, DPF1, PDGFRA, TATDN1, NUDCD1, WASHC5, PCDHB15, CCDC81, IKZF1, NRIP3, CDK4, FADS2, TYRP1, SOX10, CACHD1, IGHV7-81,
OR56B1, SULT1E1, SFRP4, IKZF3, DLX1, C1QTNF8, HOXB9, ABCC5, SLC7A13, EED, NBL1, HLX, DUXA, GYPA, SPATA19, OSTN, KCNMB4, WDR88, NPR1, GPR101, ZNF202, MNAT1, PMFBP1, ZYX, MRPL30,
KCNQ5, FAM89A, CFAP251, EIF2B3, SPAG17, CREB3, GRIK3, RD3, BLID, TTC12, ARFGAP1, ZNF501, VAV3, MYH8, CBY2, KLK2, HKDC1, NIPSNAP3B, COLEC12, NTRK1, GFI1, KLB, CD1E, ZNF300, OR4A5,
CDH17, SAMD13, KCNJ1, INHBA, SCT, DPP4, CDH8, TRBV3-1, KRTAP15-1, GRIN2A, POLR2F, SPATA2L, ABCC4, FGFR1OP2, PLK2, MMRN1, SAT2, OTOP2, OR51B4, JCHAIN, SERPINA12, EDN2, SCARA5, SIX1, FABP4,
KLHL29, RALYL, MAP7D2, OLAH, ATP2B3, COCH, STAR, NSUN7, FAM74A4, TRAFD1, IDH3B, KLHL3, RPUSD4, NR2E3, DSCAM, ATP5IF1, TLL2, PPIL1, KIF1A, CMTM3, STX11, CDY1, KRT39, NMNAT1, PAK1IP1,
SLC14A1, PCDHB2, SPARCL1, WHR1, PTGER2, CD80, PNMT, PSTK, HSDL1, SLC36A3, FAM133A, LUM, STC1, OR5W2, PCDH9, ESS2, ABCB11, KIFC2, CAMK4, GJB7, SLC27A6, PAX3, COQ6, TF, HOXD8,
PPM1E, XAGE2, RP1L1, CHIA, STX1A, RUNX2, CPLX4, RTP1, CSF2, HOXC5, HEYL, QTMAN, WNK3, SIM1, TXLNB, TCF21, C1S, CCDC141, SPINK1, HAAO, STON2, ADRA1B, KIRREL3, OR1A1, NLRP6,
NKX2-8, IGFL3, HPCA, CCL4, MYL9, CHRNA9, FAM91A1, OR1J4, GABRA6, SNAP29, MFAP5, GPNMB, PPP1R14A, SLC15A3, DEFB118, SMU1, IL1RAPL1, FAM20A, OR1L3, SELPLG, ABCA8, ADAMTS19, NDUFS8, CRABP1, A4GALT,
ACTA2, PPFIBP1, TRGV9, RFWD3, TAC1, EIF4G3, CSMD3, LYAR, IL5RA, JPH3, STK32B, SPINK7, IL12RB2, VAX2, RNF186, PTN, HMCN1, WWP2, NLRP12, TMEM18, WDR91, ITLN1, GALM, WFIKKN2, WDR12,
RIMS2, COL5A3, ALX1, PCDH18, TGM4, CCN4, AK5, CPA4, FAM89B, OR5P3, ZNF572, ADAMTS16, GDF3, MAP1B, SOCS2, KCNG4, TCF7, EYA4, RGS8, HSD17B14, LRP2, APEX2, ADAMTS1, NT5DC2, ABCC12,
TSPYL5, MDH2, MRTO4, CCDC3, ARHGDIG, ZNF215, TFEC, MLYCD, DDX56, BOP1, CLEC7A, DLX2, DSC3, PTCD1, LETM2, HS6ST3, DPH2, EFNB1, RARB, TNP1, PRKG1, UGT2B10, SHMT2, RAB38, CECR2,
TSLP, AAAS, AP4B1, SLC1A6, PELI2, AP1G1, CTNNA2, SLIT2, ADGRB2, ADAM12, TMEM71, PGM5, GCDH, PLTP, DUSP29, SLC39A5, ZNF16, CD79B, THPO, SCUBE2, PMP2, RRP12, CCDC42, BOC, HEATR3,
SERPINH1, PIK3C2G, RGS2, NAV3, NXF5, HPSE, MPP4, ADD2, GTF2H5, ERC2, ZSCAN18, EFHC2, SERPINE2, TMEM45A, AFAP1L2, IGF2BP3, ARL11, RASIP1, CNNM1, KLK11, CPXM2, ECE2, ST8SIA4, FBXO17, PPM1J,
MME, POPDC1, CDH2, PRAME
